Set: PROSTAGLANDIN-ENDOPEROXIDE SYNTHASE DEFICIENCY
Species: Homo sapiens
Database: Enrichr library Rare Diseases AutoRIF Gene Lists
Set type: genes associated with a disease
Resource: https://amp.pharm.mssm.edu/geneshot/

Genes (139):
AAAS, ACE, ADIPOQ, AHR, AIF1, AKT1, ALOX15, ALOX5, ANG, ANXA2, APC, APOE, APP, AQP2, AREG, BAX, BMP2, C6, CA1, CA2, CASP1, CASP3, CCL2, CCL4, CCN2,
CCR2, CCR5, CD14, CD36, CD4, CD44, CD68, CDC42, CDKN1A, COX14, COX5A, CREB1, CXCL1, CXCL2, CYBB, CYP19A1, CYP1A1, DUSP1, EBP, EGF, EGFR, ERBB2, F2, FAAH, FAS,
FOS, GFAP, GPX1, GPX2, GPX4, HAS2, HEBP1, HIF1A, HLA-T, HMOX1, ICAM1, IKBKB, IL10, IL11, IL17C, IL1B, IL1R1, IL1RN, IL6, KRAS, KY, LDLR, LOX, LPA, LPL,
LTA, MAP3K8, MAPK1, MIP, MKI67, MLH1, MMP9, MPO, MSH2, MTOR, MYC, MYD88, NFE2L2, NFKBIA, NOS1, NOS2, NOS3, PCNA, PGD, PGF, PLA2G4A, POMC, PRKN, PTEN, PTGER1,
PTGER2, PTGER3, PTGER4, PTGES, PTGES2, PTGS1, PTGS2, PTH, RAC1, RAG2, RELA, REN, RHO, RHOA, S100A8, S100A9, SCO1, SCO2, SLC12A1, SMAD3, SOD1, SP1, SPHK1, SRC, STAT1,
STAT3, SURF1, TBXA2R, TERT, TFF1, TG, TGFB1, TLR2, TLR3, TLR4, TNF, TNFRSF1A, TYR, VEGFC
